ZNF506 (zinc finger protein 506)
Homo sapiens, ChEA3 tissue library, lymphatic

Content: genes co-expressed with the factor in samples of this tissue

Co-expressed genes (300):
TNRC6B, PDE6A, TRIM38, OLA1P3, CHD2, ASH1L, REL, C12orf42, TUT4, RP11-307A17.2, ZNF430, ZNF141, FBXL20, USF3, MYCBP2, RP11-386I23.1, KMT2A, MYH7B, COA1, C12orf76, PPP5D1P, PRRC2C, ZBTB25, SMG1, CTC-281F24.3,
C4orf36, RP11-44D5.1, EP300, AGO3, PHC3, BRD10, YWHAQP5, ZNF708, ZNF793, UGT8, ARID1B, SETD2, ZNF791, JMJD1C, PCDHA10, RP5-1000K24.2, MYLK3, ZNF493, SLC35E3, LRCH3, ZNF814, HINFP, RHD, ZNF8, ZNF675,
ATXN3, MPV17L, ZNF585A, TMEM131, LRRC18, TYW5, BOD1L1, ITSN2, ZNF737, ZC3H12D, PCF11, CYP4F8, HLA-DQA1, KANSL1, PRDM2, BTLA, ZNF233, CDK12, HELB, USP34, HNRNPA1P54, CA6, NOS1, NCOA3, RP11-12J10.3,
AKAP11, TMEM78, BPTF, RP11-188C12.2, PLEKHF2, SHISAL2A, CYB5R5, CATSPERG, ZNF527, MRPS17P1, ODCP, RP11-586D19.1, SLC28A2, PCDHA4, EFCAB5, SPEN, ZFC3H1, PTK6, MOBP, GYG2P1, CCSER1, SAG, USP24, ZNF26, TRIM72,
CACNG8, XKR9, KRTAP9-6, PPIAL4G, SLC60A2, SOD2, ELK4, RP1-34L19.1, ZFP42, SETX, GALR1, MEIOC, ASB14, RC3H1, C2orf81, TMEM154, POU5F2, DNAJB7, OPRD1, AC008686.1, KCNA7, SETD5, AL365202.1, NPAP1, ZNF594,
ZNF721, PUS10, FOXL2NB, RNFT2, BTBD18, KIAA1328, RP11-274B21.1, SMIM31, ATP6V0A2, L2HGDH, DDX50P1, TCEANC2, SLC19A4P, NANOG, HTN3, ARRDC5, ZNF490, KMT2C, ZNF782, MAS1, PROSER3, P2RX5-TAX1BP3, LPAR5, CEACAM22P, RP5-1198O20.5,
RESF1, TMPRSS11BNL, KMT2E, EIF3EP2, CFAP97D1, NIPBL, VWA5B1, ZNF264, MAP3K15, COL19A1, PHACTR2P1, METTL21A, PGBD4, BLOC1S6, AC016712.1, ATP9B, SMCHD1, AL354828.2, ZNF66, CNTRL, TTC21A, FRRS1L, RPS2P45, INTS6, CREBBP,
ATXN7, DENND4A, STAC2, ZNF826P, SIMC1, PSMD10P2, CLLU1, C15orf40, FCAR, LRRC37A5P, PRORY, LYRM7, BCAS4, CCDC174, RP11-503N18.5, ZNF562, SIPA1L1, DDX6, C2CD3, ZNF43, SLC13A4, KIF6, AKAP13, ZNF329, BNIP3P28,
ADAMTSL3, FOXP1, CSPG4P12, CYB5R4, HYKK, CTD-2521M24.4, ZNF253, RP5-1049G16.4, FCHSD2, MARCHF1, TLR6, TMEM106A, GRK3, TMEM130, ZNF626, ZNF439, STKLD1, CEP135, ZNF568, ZNF639, PHF3, TNFRSF13C, PRR19, TET2, KYNU,
ZNF674, BCL2, KAT6A, MARF1, TSPAN10, RP11-266I3.1, FFAR4, ESR2, AP003068.18, TMEM52B, ZNF556, LINC02210, NSD3, TMEM131L, RP11-950K24.2, CTD-2542C24.2, ZNF789, PCDHGA8, RP11-804M7.1, TRMT10B, GATAD2B, ZNF546, SLC2A11, SLC14A2, RP11-730A19.5,
TTC34, LPIN1, NPAP1P3, ZBTB24, TERB1, ZBTB20, RP11-77H9.1, IKZF3, OR7E94P, CHD7, DOCK11, LRRD1, RSBN1, PCDHB1, BBIP1, SESN3, CRYBB2P1, IZUMO2, TMEM182, RBM33, PARP14, IFNLR1, ARL10, SP100, CYSLTR1,
MLANA, ZNF585B, PPM1K, RUNDC1, ZBTB8B, POU2F1, ZNF571, CD180, PRDM14, STPG1, NDE1, TAF4B, ZNF681, HNRNPA1P49, RP11-570L14.1, AL353898.1, RP11-34E5.4, RAD51D, VPS53, TMEM192, IZUMO1, RP11-455G16.1, FAM221A, ST6GAL1, SLC52A1
